Esophagus Neoplasm
Homo sapiens, Enrichr library GeDiPNet 2023

Set type: genes associated with a disease
Resource: http://gedipnet.bicnirrh.res.in/

Genes (234):
ABCB1 ABCC2 ABCC8 ABL1 ACAD10 ACTB ADCYAP1 ADH1B ADH4 ADH7 AGBL4 AHR AJUBA AKAP13 ALDH2 ALOX15 AMPH ANXA1 AQP3 ATP1B2 B2M BAX BBC3 BCL2 BCL2A1
BLVRB BRAP BUB1B CA1 CA2 CALR CAPZA1 CASP8 CCDC63 CCHCR1 CCND1 CCNH CDH13 CDH17 CDKN1A CDKN2A CDKN2B-AS1 CFL1 CHEK2 CHRM2 CLIC1 CLN3 CRABP1 CREBBP CRYAB
CSF3 CSNK1A1 CSTB CTNNB1 CUBN CXCL2 CYP19A1 CYP26A1 CYP26B1 CYP2A6 DCC DGKH DIDO1 DLEC1 EGFR ENO1 EP300 ERBB2 FAM167A FAM167A-AS1 FASN FAT1 FAT2 FAT3 FAT4
FBXO4 FBXW11P1 FBXW7 FCRL6 FKBP1A FLACC1 GAPDH GDI2 GHRL GLO1 GNG7 GRIK2 GSTO1 GSTT1 H2BC14 HEATR3 HECTD4 HIF1A HLA-A HMGB1 HMGN5 HSP90AA6P HSPA5 HSPH1 IKZF3
IL18R1 ITPR2 JAZF1 KANK1 KCNQ2 KDM6A KDR KIT KMT2C KMT2D KRT13 KRT14 KRT17 KRT19 LGALS3 LINC01504 LOXL2 LTA LZTS1 MACIR MAD2L1 MALAT1 MAP3K3 MARCHF8 MCC
MET MGMT MIR145 MIR200C MIR21 MIR217 MIR423 MIR98 MLH3 MMP14 MT1G MTAP MUC1 NANP NFE2L2 NOC3L NOS2 NOS3 NOTCH1 NOTCH2 NOTCH3 NR1I2 OCA2 PCAT1 PDE4D
PDGFRA PEBP4 PES1 PFN1 PHB1 PLCE1 PLCE1-AS1 PLOD3 PRDX1 PRDX2 PSME1 PSME2 PTGS1 PTGS2 PTPN2 RB1 RHBDF2 RNF6 RPRM RUNX1 RUNX3 SALL4 SDCBP2-AS1 SDHA SDHB
SDHC SEMA5B SERPINB3 SFN SGF29 SLC22A17 SLC25A24P1 SLC2A9 SLC30A7 SLC39A6 SLC52A3 SMG6 SMYD2 SNAI2 SOD2 SOX2 SREBF2 SST ST6GAL1 ST6GAL2 STEAP1B STING1 STK11 SYK TAGLN
TBL2 TCN2 TEX41 TFDP1 TGFBR2 TGM2 TMC1 TNFAIP8 TNFRSF10A TNXB TP53 TPI1 TPM1 TPM2 TPM4 TRAFD1 TRMT11 TRPC4 TSPAN11 TUFM TXNDC17 TYMP UCHL1 VENTX VHRT
WIF1 WWOX XBP1 XIAP XRCC1 XRCC3 ZCCHC12 ZFAND5 ZNF667-AS1
